# protein-DNA complex

Organism: Homo sapiens
Source: Enrichr library Jensen COMPARTMENTS
Set type: proteins located in a subcellular compartment
Resource: http://compartments.jensenlab.org/

Genes (157):
H2BC21, H2BC14, ORC3, GINS1, H1-4, H3C12, MCM3, ATF6B, TERB1, RPA2, H3C3, H4C2, PURA, H2AZ2, TEN1, PAX2, POLD4, POLE4, JUP, DDIT3, POLE3, POLD3, NFYC, H2AC11, H2AC14,
H2BC4, RPA3, CENPA, H2BW2, H4C14, H4C15, MED1, H4C16, H4C7, NFYB, H2AB1, SP1, H4C11, TERF2, H3-5, H2AC7, H1-0, H2AC25, H4C9, H2AC6, H4C12, H2BC12, PRM3, IRF4, H2BC26,
H2BC10, H1-6, GINS4, POLE2, H3C15, TINF2, H2BC6, H2BC13, H2BC15, MACROH2A1, H1-2, TERF1, PRM2, H2AJ, H4C6, H2AC12, RPA4, H2BC18, H2BC5, STN1, H2AC17, H4C4, H4C1, KCNIP3, H3C4,
ACD, EYA1, GINS2, POLA2, H2AC4, MACROH2A2, H2AC13, H2BC11, H2AC21, H4C13, H2BC1, HOXA11, XRCC5, TCF7L2, KDM5A, POLE, H4C3, H3C10, H2BC3, H1-8, SUZ12, NFYA, H2AC1, H2BW1, H2AC8,
H3C1, H3C7, MYOG, H2AX, POT1, H1-3, XRCC6, H2AZ1, SOX12, H2BC8, PRIM1, MPHOSPH8, PURB, H2AB3, LEF1, H4C8, POLA1, SLF1, PRM1, NFE2L2, H2BC9, SHPRH, H3-4, CHD4, H2AC16,
CTNNB1, CHRAC1, H2AC15, H1-1, H2BC7, H4C5, H1-10, H3C2, H2AC18, KAT6B, HMGA2, TERT, H2BC17, H3-3B, TERF2IP, KAT6A, TNP1, CTC1, H3C8, PCNA, H3-3A, HP1BP3, H3C6, POLD1, H3C11,
HHEX, CDC5L, H2AC20, RPA1, H1-5, CDC45, JUND
